# hsa-miR-640

Organism: Homo sapiens
Source: Harmonizome dataset TargetScan Predicted Nonconserved microRNA Targets
Set type: microRNA
Association: target gene-microRNA associations predicted using nonconserved miRNA seed sequences
Measurement: association by computational motif search

microRNA 640. microRNAs (miRNAs) are short (20-24 nt) non-coding RNAs that are involved in post-transcriptional regulation of gene expression in multicellular organisms by affecting both the stability and translation of mRNAs. miRNAs are transcribed by RNA polymerase II as part of capped and polyadenylated primary transcripts (pri-miRNAs) that can be either protein-coding or non-coding. The primary transcript is cleaved by the Drosha ribonuclease III enzyme to produce an approximately 70-nt stem-loop precursor miRNA (pre-miRNA), which is further cleaved by the cytoplasmic Dicer ribonuclease to generate the mature miRNA and antisense miRNA star (miRNA*) products. The mature miRNA is incorporated into a RNA-induced silencing complex (RISC), which recognizes target mRNAs through imperfect base pairing with the miRNA and most commonly results in translational inhibition or destabilization of the target mRNA. The RefSeq represents the predicted microRNA stem-loop. [provided by RefSeq, Sep 2009] (NCBI Entrez Gene Database, 693225)

Genes (254):
NAT1, TM9SF3, SAXO6, POGLUT3, RUMY4, RUMY2, HNRNPH3, TDRP, UTP3, SLC25A46, SDHAF3, CD44, BTN3A3, TEX9, SPINK8, CRISP2, TPRG1, CCNG1, ADAM32, NANOS3, TMSB4XP8, ATAT1, WDR77, GBA3, TAF1B,
DUT, YIPF5, TMSB4X, SLC5A5, ADAMTSL3, CHRM5, ZNF365, NELL1, PKN2, SLC25A27, PTPN9, GALNT15, SLIT1, FXYD3, REEP5, CDA, CD300LD-AS1, TINF2, CFH, RNF7, ANO5, BAP1, CCL18, EFNA2, RNF180,
CCNA1, ZNF157, TNP1, CA8, UNC93A, HLA-DPA1, GPM6B, URB2, DMAC1, ARL14EP, SP100, TBC1D30, CEP170, ACBD5, DNAJC13, VPS35L, MYO1B, NR1I2, DGKD, ZNF667, HS3ST3A1, CLIC4, MYNN, ELOVL7, GNAT1,
GLYCTK, SFXN2, FHIP2A, NCAM1, CALD1, GPR52, NAV3, MARCKS, RHPN1, PIH1D2, VLDLR, STRIP2, ALPK2, CCDC141, PGBD2, C12orf43, RAB23, NQO1, CCNA2, LIN28A, THBS1, CCDC7, CLEC4F, MRPL49, KRTAP1-5,
KLHL12, POMP, PTGR2, TFAM, UNC5CL, CAV1, ESYT3, HSD17B11, MAB21L3, TMEM171, GSE1, CAP2, TTC14, ADPRM, IGDCC4, VWA5A, CRKL, PLPP3, ITK, GFI1B, NFE2L3, MTRR, AKAP5, ODAPH, DTL,
GNAI1, EIF2AK3, DHRSX, SCN3B, MGST1, HIP1R, KCTD18, MBNL2, EP300, MYF5, ZNF284, OPALIN, SEMA5A, KRTAP19-8, REPS2, C8A, ITGBL1, SLC60A2, ISCA1, C8orf88, NUDT21, TKTL1, DEFB118, PPP2CA, SH3BGRL2,
KCNQ5, ENPP6, XKR5, PTPRJ, CTNNB1, RBM4, RRH, KISS1R, CARHSP1, TRAPPC11, ZNF136, FARS2, ABHD17C, LAMP2, GEMIN5, SUSD6, FOXL2NB, HAUS3, RBM14-RBM4, JPT2, DEF8, RBM8A, TMEM200B, HAL, USP16,
CADM2, CDK14, KRTAP15-1, TEDDM1, FCGR2A, INPP4B, NPVF, NIPSNAP3B, CCNJL, IGF2BP3, TMTC1, TRIM36, FAM229B, CHAMP1, MRPL35, TOR1B, TRIM5, STMN2, ERI1, RBM27, MPP3, DSP, MSR1, MPZL1, TTC7B,
PHLDB2, SCYL3, ELF1, SPTLC3, GRID2IP, FGFR2, UNC45B, PIP4K2C, OGA, EAF1, ZNF20, S1PR1, PCDH20, SPEF2, ZNF484, RPS23, PDE7A, LDHB, PFN2, PAQR8, THRB, KIF20B, PLEKHB2, CD24, SLC30A8,
LPIN1, AFTPH, CNDP1, B4GALT2, ZNF850, RBM11, ATP11C, PLXNC1, KCNMA1, TADA2B, GNL3L, ATXN3, TMEM234, ARL6IP5, UHMK1, PHF14, MS4A6A, RBP1, RORC, FFAR3, ZBTB43, ZNF24, DYSF, CFAP58, CHST1,
GLO1, GTF2E1, E2F3, SUCLG1

Link: http://www.targetscan.org/cgi-bin/targetscan/vert_70/targetscan.cgi?mirg=hsa-miR-640
